# PMC8713783-pnas.2113178118.sd02.xlsx-DN genes-Oligo

Organism: Homo sapiens
Source: Enrichr library Rummagene signatures
Set type: gene sets mined from supplementary tables of open-access papers
Resource: https://rummagene.com/

Labelled down (30):
- UBN2 (ubinuclein 2)
- JARID2 (jumonji and AT-rich interaction domain containing 2)
- CDK8 (cyclin dependent kinase 8)
- RANBP17 (RAN binding protein 17)
- LRBA (LPS responsive beige-like anchor protein)
- GRM7 (glutamate metabotropic receptor 7)
- TAF1L (TATA-box binding protein associated factor 1 like)
- ZC3H11B (zinc finger CCCH-type containing 11B)
- PLXNB1 (plexin B1)
- RFX3 (regulatory factor X3)
- GUCY1A2 (guanylate cyclase 1 soluble subunit alpha 2)
- CTNNA3 (catenin alpha 3)
- MED13 (mediator complex subunit 13)
- ELP4 (elongator acetyltransferase complex subunit 4)
- CUL3 (cullin 3)
- TAF1 (TATA-box binding protein associated factor 1)
- SRGAP3 (SLIT-ROBO Rho GTPase activating protein 3)
- PHF3 (PHD finger protein 3)
- WAC (WW domain containing adaptor with coiled-coil)
- KMT2A (lysine methyltransferase 2A)
- GTF2I (general transcription factor IIi)
- PTEN (phosphatase and tensin homolog)
- MCPH1 (microcephalin 1)
- HERC2 (HECT and RLD domain containing E3 ubiquitin protein ligase 2)
- NCKAP1 (NCK associated protein 1)
- HECTD4 (HECT domain E3 ubiquitin protein ligase 4)
- ZC3H11A (zinc finger CCCH-type containing 11A)
- RSRC1 (arginine and serine rich coiled-coil 1)
- UNC79 (unc-79 subunit of NALCN channel complex)
- PHF21A (PHD finger protein 21A)

Study: PMC8713783
